# KCNH1-IT1

Organism: Homo sapiens
Source: miEAA, NPInter mature

microRNAs (1):
- hsa-miR-106a-3p
